# Reduced muscle phosphoglycerate mutase activity

Organism: Homo sapiens
Source: Human Phenotype Ontology gene annotations

Activity of the enzyme Phosphoglycerate mutase (PGM) in muscle tissue is below the lower limit of normal. PGM is an enzyme that catalyzes step 8 of glycolysis (EC 5.4.2.11).

Genes with this phenotype in their diseases (1):
- PGAM2 (phosphoglycerate mutase 2): Glycogen storage disease due to phosphoglycerate mutase deficiency (ORPHA:97234, very frequent)

Identifier: HP:6000197
Parent terms: is a Abnormal enzyme activity in muscle tissue
